pontocerebellar hypoplasia type 1E
Homo sapiens, Rat Genome Database disease ontology annotations

A pontocerebellar hypoplasia type 1 characterized by onset shortly after birth of severe hypotonia and respiratory insufficiency with most patients dying within weeks of birth that has material basis in homozygous or compound heterozygous mutation in the SLC25A46 gene on chromosome 5q22.1.

Identifier: DOID:0112330
Synonyms: PCH1E
Parent terms: is a autosomal recessive disease; is a pontocerebellar hypoplasia type 1
Evidence codes: IAGP association of genotype and phenotype

Genes annotated directly (1):
- SLC25A46 (solute carrier family 25 member 46): IAGP from ClinVar; IAGP from OMIM; IAGP from ClinVar PMID:16199547; 2 more
